Organism: Homo sapiens
Source: Enrichr library DisGeNET
Set type: genes associated with a disease
Resource: https://www.disgenet.org

Genes (13):
RAI1, IL12RB1, IRF5, TNPO3, MEN1, TNFSF15, SPIB, THRB, MMEL1, POU2AF1, CASR, IL12A, INSR

Set: Abnormality of the thyroid gland
